Organism: Sus scrofa
Source: Gene Ontology annotations
Aspect: biological process
Evidence codes: IEA electronic annotation

Genes annotated directly (1):
- TGM2 (transglutaminase 2): involved in, IEA

Further genes annotated to more specific terms (3):
TREM2 C3 C2

GO term: regulation of apoptotic cell clearance
Any process that modulates the frequency, rate or extent of apoptotic cell clearance.
Identifier: GO:2000425
Synonyms: regulation of apoptotic cell removal; regulation of efferocytosis; regulation of programmed cell clearance
Parent terms: is a regulation of phagocytosis
Regulates: regulates apoptotic cell clearance
Child terms with annotated genes: positive regulation of apoptotic cell clearance (3)
